nephron development (GO:0072006)
Homo sapiens, miEAA, GO Annotations indirect mature

microRNAs (157):
hsa-miR-6808-5p, hsa-miR-6825-5p, hsa-miR-4652-3p, hsa-miR-4478, hsa-miR-410-3p, hsa-miR-1305, hsa-miR-7160-5p, hsa-miR-381-3p, hsa-miR-300, hsa-miR-516b-5p, hsa-miR-4309, hsa-miR-27a-3p, hsa-miR-5582-5p, hsa-miR-143-3p, hsa-miR-6780a-5p, hsa-miR-940, hsa-miR-3126-3p, hsa-miR-485-5p, hsa-miR-202-3p, hsa-miR-605-3p, hsa-miR-4723-5p, hsa-let-7c-5p, hsa-miR-21-5p, hsa-miR-4649-3p, hsa-miR-26b-5p,
hsa-miR-4763-5p, hsa-miR-4716-3p, hsa-miR-6891-5p, hsa-miR-199b-3p, hsa-miR-3652, hsa-miR-6884-5p, hsa-miR-98-3p, hsa-miR-6785-5p, hsa-miR-590-3p, hsa-miR-5787, hsa-miR-4505, hsa-miR-200c-3p, hsa-miR-149-3p, hsa-miR-130b-3p, hsa-miR-1233-3p, hsa-miR-199a-5p, hsa-miR-3689b-3p, hsa-miR-5003-3p, hsa-miR-4695-5p, hsa-miR-3689c, hsa-miR-93-5p, hsa-miR-1255b-5p, hsa-miR-214-3p, hsa-miR-3682-3p, hsa-miR-4779,
hsa-miR-4433a-3p, hsa-miR-26a-5p, hsa-miR-1225-3p, hsa-miR-34b-3p, hsa-miR-4430, hsa-miR-27b-3p, hsa-miR-3120-3p, hsa-miR-215-5p, hsa-miR-6807-5p, hsa-miR-6767-3p, hsa-let-7e-5p, hsa-miR-7162-3p, hsa-miR-199a-3p, hsa-miR-3613-3p, hsa-miR-3689a-3p, hsa-miR-144-5p, hsa-miR-7111-5p, hsa-miR-6794-5p, hsa-miR-324-5p, hsa-miR-450a-1-3p, hsa-miR-1298-3p, hsa-miR-6747-3p, hsa-miR-4480, hsa-miR-596, hsa-miR-6077,
hsa-miR-6894-5p, hsa-miR-4500, hsa-miR-6822-5p, hsa-miR-4668-5p, hsa-let-7g-5p, hsa-miR-6797-5p, hsa-miR-93-3p, hsa-miR-1255a, hsa-miR-4728-5p, hsa-miR-1301-3p, hsa-miR-124-3p, hsa-miR-1249-5p, hsa-miR-520d-5p, hsa-miR-3122, hsa-miR-5584-5p, hsa-let-7b-3p, hsa-miR-136-3p, hsa-miR-15b-5p, hsa-let-7a-5p, hsa-miR-6513-5p, hsa-miR-8063, hsa-miR-3913-5p, hsa-miR-4666a-3p, hsa-miR-3173-3p, hsa-miR-335-5p,
hsa-miR-192-3p, hsa-miR-4698, hsa-miR-6744-5p, hsa-let-7f-5p, hsa-miR-1303, hsa-miR-7106-5p, hsa-miR-3198, hsa-let-7b-5p, hsa-miR-375-3p, hsa-miR-6883-5p, hsa-miR-524-5p, hsa-let-7a-3p, hsa-miR-6788-5p, hsa-miR-16-5p, hsa-miR-6893-5p, hsa-miR-4294, hsa-miR-137-3p, hsa-miR-3661, hsa-miR-1273h-5p, hsa-miR-6842-3p, hsa-miR-3929, hsa-miR-192-5p, hsa-miR-145-5p, hsa-miR-30c-1-3p, hsa-miR-647,
hsa-miR-181b-5p, hsa-miR-607, hsa-miR-4768-3p, hsa-miR-1827, hsa-miR-6750-5p, hsa-miR-30b-3p, hsa-miR-6799-5p, hsa-miR-631, hsa-miR-1287-5p, hsa-miR-887-5p, hsa-miR-101-3p, hsa-miR-4457, hsa-miR-665, hsa-miR-6779-5p, hsa-miR-4722-5p, hsa-miR-98-5p, hsa-miR-4312, hsa-miR-34a-5p, hsa-miR-5698, hsa-miR-6870-5p, hsa-miR-9500, hsa-let-7f-1-3p, hsa-miR-1-3p, hsa-miR-1289, hsa-let-7i-5p,
hsa-miR-6840-3p, hsa-miR-30c-2-3p, hsa-miR-199b-5p, hsa-miR-4266, hsa-let-7d-5p, hsa-miR-4458, hsa-miR-4282
